Kinase: CSNK1E (casein kinase 1 epsilon)
Species: Homo sapiens
Database: KEA3, ARCHS4.coexp library
Content: genes co-expressed with the kinase across public RNA-seq samples

Co-expressed genes (300):
DAPK3 ZNF768 RBFOX2 EPHB4 ATAD3A ARHGAP35 ACIN1 INCENP SYNGAP1 STRN4 RAD23B CLSTN1 CAPN15 HOXC4 GNB1 RANGAP1 HCFC1 VAV2 SETD1A SCRIB DPYSL3 ANKRD52 CD276 KDELR1 NACC1
GANAB ARHGAP33 AP3D1 SF3A2 INPPL1 PRR12 RPS2 EEF2 CDC42BPB SKI SGSM2 CNOT12 RNF187 AGAP1 PRKCSH PTPRS TBC1D9B ATN1 EXTL3 CCAR2 KMT2B TBC1D16 ANO8 DAG1 TONSL
ZNF664 NELFB KHSRP RBM15B ARVCF ADGRL1 UBE2M PIP5K1A ATXN2L MAZ MIDN FUS GDI1 LRP3 SCAF1 SCARF2 CPSF1 TTYH3 RIMS4 SSRP1 UPF1 CHAF1A ARFGAP1 TEAD2 PPFIA3
GSK3A PLXNB1 KCTD15 DAB2IP MTSS2 TRAF4 ZNF598 PTPRF LONP1 ERF PTMS LARP1 SOX12 KDM5C PABPN1 SRCAP MEGF8 PKD1P1 CIZ1 CENPB CAD ZNF358 DDR1 MDC1 NEURL4
OBSL1 NFE2L1 SNAPC4 PES1 MARCKSL1 DYNLL2 DVL1 HUWE1 LMNB2 TRAF7 YBX1 UBE2S RCC2 SYDE1 USP5 PPP1R14B IRF2BP1 CDC25A DAZAP1 UBA1 BCAR1 MYBBP1A IGF2BP1 SH3GL1 MTCL2
DBN1 CLUH EIF4G1 PTPRU SAMD4B CBX2 GIPC1 IRS4 CELSR3 CHERP POM121 TRIO GTF3C1 NT5DC2 SMG5 ZNF777 MBD3 ZDHHC8 ANKRD13B MLLT1 MAP7D1 SNRNP70 SF1 FBXL19 ILF3
VARS2 ZNF512B MAP2K2 TSC2 HNRNPAB ZNF703 POLE JAG2 TMEM184B FAM171A2 LSM14B LRFN4 SMO ACAP3 SLC6A8 CTIF VARS1 AFDN TMEM132A HNRNPA0 PLXNA1 SREBF2 ZC3H7B AGAP3 HDLBP
SRRM2 THOP1 SMARCA4 MAP4 ABL1 RAB11FIP3 ZNF503 NUMA1 MAST2 MPRIP GCN1 H1-10 SYMPK FAM219A STK25 CDT1 FOXC1 DDX11 GPSM1 KIF26A NLGN2 TNRC18 H2AX PTPN23 TCOF1
FOXM1 KLC2 TTLL12 TMEM259 MARK4 PRRC2A ZNF282 INTS1 MEX3D USP22 KPNB1 DUS1L RAC3 NCOR2 PRRC2B FBRSL1 CARM1 RNF40 CDC42EP1 FKBP10 TAF15 WIZ FAM168B ADAMTS7 UBQLN4
TCF3 BRD2 MICALL1 APP TOMM20 PCGF2 B4GALNT4 ZNF629 PTOV1 BAG6 NSD2 SETD5 GIT1 PLXNB2 CHD4 HOXD13 HES4 SMARCD1 HNRNPUL1 LZTS2 PRPF8 CACNG7 PIP4K2B PKN3 BTBD2
TRRAP AMOT SLC7A1 TRIM28 PELP1 SELENON CEP170B GOLGA2P7 CADM4 REPIN1 PIK3R2 HNRNPL PPP1R26 SPEN PODXL2 GPRIN1 GALNT2 TNPO2 TAOK2 ENTR1 DVL3 BRSK2 ATF4 EVI5L LLGL1
CDH24 RCOR2 ENTREP3 HDGF RAI1 PTK7 SBF1 CBARP SPTBN2 PCNX3 PSMD3 U2AF2 HNRNPUL2-BSCL2 PARP1 KIF7 GPR107 FSCN1 ZBTB12 B4GALT2 PLCG1 RABL6 ANKRD11 MTA1 CDK16 GPC1
